Organism: Bos taurus
Source: Gene Ontology annotations
Aspect: molecular function
Evidence codes: IBA biological aspect of ancestor; IEA electronic annotation; ISS sequence or structural similarity

Genes annotated directly (5):
- RBM4 (RNA binding motif protein 4): enables, ISS; IEA
- RBM20 (RNA binding motif protein 20): enables, IEA
- RNPC3 (RNA binding region (RNP1, RRM) containing 3): enables, IBA
- TARDBP (TAR DNA binding protein): enables, IEA
- EP300 (E1A binding protein p300): enables, IEA

Further genes annotated to more specific terms (1):
ELAVL4

GO term: pre-mRNA intronic binding
Binding to an intronic sequence of a pre-messenger RNA (pre-mRNA).
Identifier: GO:0097157
Synonyms: pre-messenger RNA intronic binding; pre-mRNA intron binding
Parent terms: is a pre-mRNA binding
Child terms with annotated genes: pre-mRNA intronic pyrimidine-rich binding (2)
